Glycolysis
Homo sapiens, Harmonizome dataset Reactome Pathways 2014

The chemical reactions and pathways resulting in the breakdown of a carbohydrate into pyruvate, with the concomitant production of a small amount of ATP. Glycolysis begins with the metabolism of a carbohydrate to generate products that can enter the pathway and ends with the production of pyruvate. Pyruvate may be converted to acetyl-coenzyme A, ethanol, lactate, or other small molecules. (Gene Ontology, GO_0006096)

Link: http://www.reactome.org/PathwayBrowser/#/R-HSA-70171
Set type: pathway

Genes (27):
ALDOA ALDOB ALDOC ENO1 ENO2 ENO3 GAPDH GAPDHS GPI PFKFB1 PFKFB2 PFKFB3 PFKFB4 PFKL PFKM PFKP PGAM1 PGAM2 PGK1 PKLR PKM PPP2CA PPP2CB PPP2R1A PPP2R1B
PPP2R5D TPI1
